GO term: mitochondrial respiratory chain complex II assembly
Species: Arabidopsis thaliana
Database: Gene Ontology annotations
Description: The aggregation, arrangement and bonding together of a set of components to form respiratory chain complex II, in the mitochondrial inner membrane.
Identifier: GO:0034553
Parent terms: is a mitochondrial respiratory chain complex assembly; is a respiratory chain complex II assembly
Aspect: biological process
Evidence codes: IBA biological aspect of ancestor; IDA direct assay; IEA electronic annotation; IGI genetic interaction; IMP mutant phenotype

Genes annotated directly (3):
- AT2G39725 (LYR family of Fe/S cluster biogenesis protein): involved in, IGI with SGD:S000007605 PMID:35080330; IMP PMID:35080330; IEA
- AT5G67490 (succinate dehydrogenase assembly factor): acts upstream of or within, IDA PMID:29930107
- SDHAF2 (succinate dehydrogenase assembly factor): involved in, IBA
